Gene list: SMOKING INITIATION
Species: Homo sapiens
Database: Enrichr library GWAS Catalog 2025
Set type: genes mapped to variants associated with a trait
Resource: https://www.ebi.ac.uk/gwas

Genes (118):
- CAMKMT (calmodulin-lysine N-methyltransferase)
- DMAC1 (distal membrane arm assembly component 1)
- ST8SIA2 (ST8 alpha-N-acetyl-neuraminide alpha-2,8-sialyltransferase 2)
- RERE (arginine-glutamic acid dipeptide repeats)
- HDGFL2 (HDGF like 2)
- TENM3 (teneurin transmembrane protein 3)
- CHEK2 (checkpoint kinase 2)
- TENM2 (teneurin transmembrane protein 2)
- SPATS2 (spermatogenesis associated serine rich 2)
- ZNF644 (zinc finger protein 644)
- TTC29 (tetratricopeptide repeat domain 29)
- SDK1 (sidekick cell adhesion molecule 1)
- PDE4B (phosphodiesterase 4B)
- NCAM1 (neural cell adhesion molecule 1)
- SEMA3F (semaphorin 3F)
- TMEM161B (transmembrane protein 161B)
- PTPRD (protein tyrosine phosphatase receptor type D)
- GAPVD1 (GTPase activating protein and VPS9 domains 1)
- CA10 (carbonic anhydrase 10 (inactive))
- TMEM182 (transmembrane protein 182)
- NOL4 (nucleolar protein 4)
- CBLN4 (cerebellin 4 precursor)
- ARID5B (AT-rich interaction domain 5B)
- ZBTB20 (zinc finger and BTB domain containing 20)
- ZBTB16 (zinc finger and BTB domain containing 16)
- PRR20D (proline rich 20D)
- PTPRF (protein tyrosine phosphatase receptor type F)
- MAML3 (mastermind like transcriptional coactivator 3)
- XYLT1 (xylosyltransferase 1)
- ATXN2 (ataxin 2)
- CDC42BPA (CDC42 binding protein kinase alpha)
- MAT2B (methionine adenosyltransferase 2 non-catalytic beta subunit)
- DCC (DCC netrin 1 receptor)
- ELOVL3 (ELOVL fatty acid elongase 3)
- CDH12 (cadherin 12)
- PIP4P2 (phosphatidylinositol-4,5-bisphosphate 4-phosphatase 2)
- BNC1 (basonuclin zinc finger protein 1)
- EPHX2 (epoxide hydrolase 2)
- BTRC (beta-transducin repeat containing E3 ubiquitin protein ligase)
- GRM8 (glutamate metabotropic receptor 8)
- UBAP2L (ubiquitin associated protein 2 like)
- LRRIQ3 (leucine rich repeats and IQ motif containing 3)
- TNRC6A (trinucleotide repeat containing adaptor 6A)
- SLC26A7 (solute carrier family 26 member 7)
- BTN2A2 (butyrophilin subfamily 2 member A2)
- MAPT (microtubule associated protein tau)
- SH3GL3 (SH3 domain containing GRB2 like 3, endophilin A3)
- WWP2 (WW domain containing E3 ubiquitin protein ligase 2)
- DIXDC1 (DIX domain containing 1)
- EDNRA (endothelin receptor type A)
- CPSF6 (cleavage and polyadenylation specific factor 6)
- CLU (clusterin)
- NRXN3 (neurexin 3)
- LMO3 (LIM domain only 3)
- NRXN1 (neurexin 1)
- ELFN1 (extracellular leucine rich repeat and fibronectin type III domain containing 1)
- POU3F2 (POU class 3 homeobox 2)
- CNNM2 (cyclin and CBS domain divalent metal cation transport mediator 2)
- DIAPH3 (diaphanous related formin 3)
- CADM2 (cell adhesion molecule 2)
- RRAGB (Ras related GTP binding B)
- ALKAL2 (ALK and LTK ligand 2)
- NEGR1 (neuronal growth regulator 1)
- LSM8 (LSM8 homolog, U6 small nuclear RNA associated)
- SPPL3 (signal peptide peptidase like 3)
- SGCD (sarcoglycan delta)
- REV3L (REV3 like, DNA directed polymerase zeta catalytic subunit)
- CTTNBP2 (cortactin binding protein 2)
- GRID2 (glutamate ionotropic receptor delta type subunit 2)
- SLC4A10 (solute carrier family 4 member 10)
- AUTS2 (activator of transcription and developmental regulator AUTS2)
- RUNX1T1 (RUNX1 partner transcriptional co-repressor 1)
- MCTP1 (multiple C2 and transmembrane domain containing 1)
- PUM3 (pumilio RNA binding family member 3)
- MAGEH1 (MAGE family member H1)
- VRK2 (VRK serine/threonine kinase 2)
- KCNJ3 (potassium inwardly rectifying channel subfamily J member 3)
- TMEM18 (transmembrane protein 18)
- FOXP1 (forkhead box P1)
- SEMA6D (semaphorin 6D)
- PAGE3 (PAGE family member 3)
- RMI1 (RecQ mediated genome instability 1)
- BARHL2 (BarH like homeobox 2)
- DAZL (deleted in azoospermia like)
- NOL4L (nucleolar protein 4 like)
- GOLGA3 (golgin A3)
- TRPC4 (transient receptor potential cation channel subfamily C member 4)
- FPGT-TNNI3K (FPGT-TNNI3K readthrough)
- NOLC1 (nucleolar and coiled-body phosphoprotein 1)
- PLCL2 (phospholipase C like 2)
- BRWD1 (bromodomain and WD repeat domain containing 1)
- HSPA5 (heat shock protein family A (Hsp70) member 5)
- KIF4B (kinesin family member 4B)
- CEP350 (centrosomal protein 350)
- OR10A6 (olfactory receptor family 10 subfamily A member 6 (gene/pseudogene))
- MAD1L1 (mitotic arrest deficient 1 like 1)
- SLCO3A1 (solute carrier organic anion transporter family member 3A1)
- ARAP2 (ArfGAP with RhoGAP domain, ankyrin repeat and PH domain 2)
- BDNF (brain derived neurotrophic factor)
- IGSF11 (immunoglobulin superfamily member 11)
- SMG6 (SMG6 nonsense mediated mRNA decay factor)
- PCDH9 (protocadherin 9)
- USP51 (ubiquitin specific peptidase 51)
- TOX (thymocyte selection associated high mobility group box)
- ASCC3 (activating signal cointegrator 1 complex subunit 3)
- SLC39A11 (solute carrier family 39 member 11)
- ERBB3 (erb-b2 receptor tyrosine kinase 3)
- ITIH3 (inter-alpha-trypsin inhibitor heavy chain 3)
- WDR90 (WD repeat domain 90)
- CSPG5 (chondroitin sulfate proteoglycan 5)
- MLLT10 (MLLT10 histone lysine methyltransferase DOT1L cofactor)
- NUDT12 (nudix hydrolase 12)
- TNNI3K (TNNI3 interacting kinase)
- NPIPA8 (nuclear pore complex interacting protein family member A8)
- SIX3 (SIX homeobox 3)
- THSD7B (thrombospondin type 1 domain containing 7B)
- BORCS7 (BLOC-1 related complex subunit 7)
- AGBL4 (AGBL carboxypeptidase 4)
